prenylated protein catabolic process
Sus scrofa, Gene Ontology annotations

The chemical reactions and pathways resulting in the breakdown of prenylated proteins.

Identifier: GO:0030327
Synonyms: prenylated protein breakdown; prenylated protein catabolism; prenylated protein degradation
Parent terms: is a modification-dependent protein catabolic process
Aspect: biological process
Evidence codes: IBA biological aspect of ancestor; IEA electronic annotation

Genes annotated directly (2):
- PCYOX1 (prenylcysteine oxidase 1): involved in, IBA; IEA
- PCYOX1L (prenylcysteine oxidase 1 like): involved in, IBA
